malate dehydrogenase (decarboxylating) (NADP+) activity (GO:0004473)
Homo sapiens, miEAA, GO Annotations indirect mature

microRNAs (12):
hsa-miR-1228-3p, hsa-miR-194-5p, hsa-miR-30a-5p, hsa-miR-34a-5p, hsa-miR-4490, hsa-miR-4793-3p, hsa-miR-508-5p, hsa-miR-6512-3p, hsa-miR-6720-5p, hsa-miR-766-3p, hsa-miR-7703, hsa-miR-92a-3p
